GO term: carbamoyl-phosphate synthase (ammonia) activity
Species: Dictyostelium discoideum
Database: Gene Ontology annotations
Description: Catalysis of the reaction: 2 ATP + hydrogencarbonate + NH4+ = 2 ADP + carbamoyl phosphate + 2 H+ + phosphate.
Identifier: GO:0004087
Synonyms: carbamoyl phosphate synthase (ammonia) activity
Parent terms: is a ligase activity, forming carbon-nitrogen bonds
Aspect: molecular function
Evidence codes: IEA electronic annotation; ISS sequence or structural similarity

Genes annotated directly (1):
- pyr1-3 (aspartate carbamoyltransferase): enables, IEA; ISS
